Organism: Rattus norvegicus
Source: miEAA, miRWalk GO mature

microRNAs (1):
rno-miR-1-3p

microRNA set: GO0042026 protein refolding
